diet induced thermogenesis
Homo sapiens, Gene Ontology annotations

The process that results in increased metabolic rate in tissues of an organism. It is triggered by the detection of dietary excess. This process is achieved via signaling in the sympathetic nervous system.

Identifier: GO:0002024
Parent terms: is a adaptive thermogenesis; part of response to dietary excess
Aspect: biological process
Evidence codes: IDA direct assay; IEA electronic annotation; ISS sequence or structural similarity

Genes annotated directly (4):
- BMP8A (bone morphogenetic protein 8a): involved in, IDA PMID:22579288
- SCTR (secretin receptor): involved in, ISS
- TRPV4 (transient receptor potential cation channel subfamily V member 4): involved in, IEA
- UCP1 (uncoupling protein 1): involved in, IEA

Genes annotated directly: involved in, ISS; IEA (4):
- APPL2 (adaptor protein, phosphotyrosine interacting with PH domain and leucine zipper 2)
- OMA1 (OMA1 zinc metallopeptidase)
- SCT (secretin)
- SORL1 (sortilin related receptor 1)
